PD169108
Homo sapiens, Probes & Drugs

Targets (4):
- PRSS3 (serine protease 3): biochemical pActivity 8.81
- F2 (coagulation factor II, thrombin): biochemical pActivity 6.28
- PRSS2 (serine protease 2): biochemical pActivity 8.81
- PRSS1 (serine protease 1): biochemical pActivity 8.81
